ENO2 (Saccharomyces cerevisiae): relations recorded in curated interaction databases

ENO2 interacts with ADH1 (IntAct) [PMID 16284124]; ALG12 (IntAct) [PMID 16429126]; CCA1 (IntAct/BioGRID) [PMID 11805826, 16429126]; CCT3 (IntAct) [PMID 19536198]; CCT4 (IntAct) [PMID 19536198]; CCT6 (IntAct/BioGRID) [PMID 18511909, 19536198]; CCT8 (IntAct) [PMID 19536198]; CDC21 (BioGRID) [PMID 25172955]; CHS1 (IntAct/BioGRID) [PMID 16429126]; COX11 (BioGRID) [PMID 22940862]; CYC1 (IntAct) [PMID 16284124]; DSN1 (BioGRID) [PMID 21107429]; ENO1 (IntAct) [PMID 16284124]; ESS1 (IntAct/BioGRID) [PMID 16606443]; FPR1 (IntAct) [PMID 16284124]; GLE1 (BioGRID) [PMID 18046405]; LEU1 (IntAct) [PMID 16284124]; LSM1 (BioGRID) [PMID 23222640]; LSM12 (IntAct/BioGRID) [PMID 16429126]; MCM2 (BioGRID) [PMID 25172955]; MCM3 (BioGRID) [PMID 25172955]; MCM5 (BioGRID) [PMID 25172955]; MCM6 (BioGRID) [PMID 25172955]; MCM7 (BioGRID) [PMID 25172955]; MED7 (IntAct/BioGRID) [PMID 11805826, 16429126].
ENO2 interacts with NAB2 (BioGRID) [PMID 19840948]; OLA1 (IntAct) [PMID 16284124]; ORM2 (BioGRID) [PMID 22940862]; PAB1 (IntAct) [PMID 16284124]; PGK1 (IntAct) [PMID 16284124, 16429126]; PTK2 (BioGRID) [PMID 22940862]; PWP1 (IntAct/BioGRID) [PMID 11805826, 16429126]; RPF2 (IntAct/BioGRID) [PMID 21926967]; RPL13A (IntAct) [PMID 16284124]; RPL5 (IntAct) [PMID 16284124]; RPN1 (IntAct/BioGRID) [PMID 16284124, 18757749]; RPN2 (IntAct) [PMID 16284124]; RPS2 (IntAct) [PMID 16284124]; RPS27A (IntAct) [PMID 16284124]; RRP12 (IntAct) [PMID 16429126]; RTN1 (BioGRID) [PMID 22940862]; SEC63 (IntAct) [PMID 19536198]; SEM1 (IntAct) [PMID 16284124]; SRP54 (BioGRID) [PMID 21765803]; SSA1 (IntAct) [PMID 16284124, 19536198, 23217712]; SSA2 (IntAct) [PMID 16284124]; TAL1 (IntAct) [PMID 16284124]; TIF1 (IntAct) [PMID 16284124]; TOM1 (BioGRID) [PMID 27552055]; TOP2 (IntAct) [PMID 16429126].
ENO2 interacts with TPI1 (IntAct) [PMID 16429126]; USO1 (BioGRID) [PMID 22940862].